retinal binding
Danio rerio, Gene Ontology annotations

Binding to retinal, one of the forms of vitamin A. Retinal plays an important role in the visual process in most vertebrates, combining with opsins to form visual pigments in the retina.

Identifier: GO:0016918
Synonyms: retinaldehyde binding
Parent terms: is a retinoid binding; is a vitamin binding
Child terms with annotated genes: 11-cis retinal binding (1)
Aspect: molecular function
Evidence codes: IDA direct assay; NAS non-traceable author statement

Genes annotated directly (2):
- rho (rhodopsin): enables, NAS PMID:10349978; IDA PMID:27811293
- rhol (rhodopsin, like): enables, IDA PMID:27811293
